microRNA set: IP6K2
Species: Homo sapiens
Database: miEAA, miRTarBase mature

microRNAs (11):
hsa-miR-1264, hsa-miR-150-5p, hsa-miR-3679-3p, hsa-miR-125a-3p, hsa-miR-1-3p, hsa-miR-186-3p, hsa-miR-6749-3p, hsa-miR-18a-3p, hsa-miR-98-5p, hsa-miR-361-3p, hsa-miR-4668-3p
